# response to manganese ion

Organism: Caenorhabditis elegans
Source: Gene Ontology annotations
Aspect: biological process
Evidence codes: IMP mutant phenotype

Any process that results in a change in state or activity of a cell or an organism (in terms of movement, secretion, enzyme production, gene expression, etc.) as a result of a manganese ion stimulus.

Genes annotated directly (4):
- pmr-1 (Calcium-transporting ATPase): involved in, IMP PMID:15670846
- smf-1 (NRAMP-like transporter smf-1): involved in, IMP PMID:19924247
- smf-2 (NRAMP-like transporter smf-2): involved in, IMP PMID:19924247
- smf-3 (NRAMP-like transporter smf-3): involved in, IMP PMID:19924247

Identifier: GO:0010042
Synonyms: response to manganese
Parent terms: is a response to metal ion
